Organism: Homo sapiens
Source: GeneSigDB
Tissue: Breast
Study organism: Human
Platform: Custom cDNA Array
Source paper: PMID 12917485, Table71

Genes (106):
- IRS1 (insulin receptor substrate 1)
- SHMT2 (serine hydroxymethyltransferase 2)
- IL32 (interleukin 32)
- RAD50 (RAD50 double strand break repair protein)
- CTAG1B (cancer/testis antigen 1B)
- FABP7 (fatty acid binding protein 7)
- FAS (Fas cell surface death receptor)
- KAT6A (lysine acetyltransferase 6A)
- FEN1 (flap structure-specific endonuclease 1)
- ADIRF (adipogenesis regulatory factor)
- EPHB3 (EPH receptor B3)
- TUBB (tubulin beta class I)
- LYZ (lysozyme)
- MTHFD2 (methylenetetrahydrofolate dehydrogenase (NADP+ dependent) 2, methenyltetrahydrofolate cyclohydrolase)
- SRPK1 (SRSF protein kinase 1)
- AURKB (aurora kinase B)
- INPP5D (inositol polyphosphate-5-phosphatase D)
- SOD2 (superoxide dismutase 2)
- GATA3 (GATA binding protein 3)
- GLUD1 (glutamate dehydrogenase 1)
- OAS1 (2'-5'-oligoadenylate synthetase 1)
- CDC6 (cell division cycle 6)
- TCF3 (transcription factor 3)
- PNOC (prepronociceptin)
- TGFB3 (transforming growth factor beta 3)
- NME3 (NME/NM23 nucleoside diphosphate kinase 3)
- BTN2A2 (butyrophilin subfamily 2 member A2)
- SOCS1 (suppressor of cytokine signaling 1)
- CDC25B (cell division cycle 25B)
- PCNA (proliferating cell nuclear antigen)
- CDC20 (cell division cycle 20)
- MYBL2 (MYB proto-oncogene like 2)
- PLK4 (polo like kinase 4)
- GLT8D1 (glycosyltransferase 8 domain containing 1)
- AUH (AU RNA binding methylglutaconyl-CoA hydratase)
- BIRC3 (baculoviral IAP repeat containing 3)
- RFC4 (replication factor C subunit 4)
- SFRP4 (secreted frizzled related protein 4)
- CEACAM5 (CEA cell adhesion molecule 5)
- APOBEC3B (apolipoprotein B mRNA editing enzyme catalytic subunit 3B)
- LRRC17 (leucine rich repeat containing 17)
- CENPF (centromere protein F)
- PTPRC (protein tyrosine phosphatase receptor type C)
- ORC2 (origin recognition complex subunit 2)
- TRIQK (triple QxxK/R motif containing)
- COPZ2 (coat protein complex I subunit zeta 2)
- AC091390.3
- FOXM1 (forkhead box M1)
- GART (phosphoribosylglycinamide formyltransferase, phosphoribosylglycinamide synthetase, phosphoribosylaminoimidazole synthetase)
- ARHGAP1 (Rho GTPase activating protein 1)
- BHLHE40 (basic helix-loop-helix family member e40)
- ACTG2 (actin gamma 2, smooth muscle)
- BUB1 (BUB1 mitotic checkpoint serine/threonine kinase)
- CXCL10 (C-X-C motif chemokine ligand 10)
- CXCR4 (C-X-C motif chemokine receptor 4)
- HMOX1 (heme oxygenase 1)
- KIAA0232 (KIAA0232)
- UCK2 (uridine-cytidine kinase 2)
- ADSL (adenylosuccinate lyase)
- BCKDHA (branched chain keto acid dehydrogenase E1 subunit alpha)
- GBP1 (guanylate binding protein 1)
- RAB31 (RAB31, member RAS oncogene family)
- TOM1L2 (target of myb1 like 2 membrane trafficking protein)
- ZMYND11 (zinc finger MYND-type containing 11)
- MCM2 (minichromosome maintenance complex component 2)
- TIMP2 (TIMP metallopeptidase inhibitor 2)
- CDC7 (cell division cycle 7)
- KIF23 (kinesin family member 23)
- HMGB2 (high mobility group box 2)
- TIMP3 (TIMP metallopeptidase inhibitor 3)
- RUNX1 (RUNX family transcription factor 1)
- NHSL3 (NHS like 3)
- AK2 (adenylate kinase 2)
- E2F3 (E2F transcription factor 3)
- RETREG3 (reticulophagy regulator family member 3)
- ARHGEF7 (Rho guanine nucleotide exchange factor 7)
- GSTM3 (glutathione S-transferase mu 3)
- COL9A3 (collagen type IX alpha 3 chain)
- IFNGR1 (interferon gamma receptor 1)
- ADRA2A (adrenoceptor alpha 2A)
- ZBTB4 (zinc finger and BTB domain containing 4)
- SAP30 (Sin3A associated protein 30)
- MELK (maternal embryonic leucine zipper kinase)
- MCM6 (minichromosome maintenance complex component 6)
- LOXL1 (lysyl oxidase like 1)
- ALDH3A2 (aldehyde dehydrogenase 3 family member A2)
- CFLAR (CASP8 and FADD like apoptosis regulator)
- PAICS (phosphoribosylaminoimidazole carboxylase and phosphoribosylaminoimidazolesuccinocarboxamide synthase)
- NFIX (nuclear factor I X)
- MCM3 (minichromosome maintenance complex component 3)
- C1QTNF1 (C1q and TNF related 1)
- IFT46 (intraflagellar transport 46)
- ITGB5 (integrin subunit beta 5)
- MPP7 (MAGUK p55 scaffold protein 7)
- CD83 (CD83 molecule)
- FLNB (filamin B)
- HELLS (helicase, lymphoid specific)
- TOP2A (DNA topoisomerase II alpha)
- ZFP36L2 (ZFP36 like 2 zinc finger CCCH-type)
- FBXL2 (F-box and leucine rich repeat protein 2)
- HDAC2 (histone deacetylase 2)
- SHROOM3 (shroom family member 3)
- LRBA (LPS responsive beige-like anchor protein)
- LMNB1 (lamin B1)
- MAD2L1 (mitotic arrest deficient 2 like 1)
- ARG2 (arginase 2)

Signature: Breast_Sotiriou03_137genes_Grade
Table 7. Genes that discriminate high (III) to low (I+II) grade breast tumors Emptywell = Sequence Verification Uknown
